Therapeutic Target Database, literature-reported target

Drugs by highest clinical status
Investigative: PMID24900428C14 (inhibitor)

Function: Casein kinases are operationally defined by their preferential utilization of acidic proteins such as caseins as substrates. It can phosphorylate a large number of proteins. Participates in Wnt signaling. Phosphorylates COL4A3BP/CERT, MTA1 and SMAD3. Involved in brain development and vesicular trafficking and neurotransmitter releasing from small synaptic vesicles. Regulates fast synaptic transmission mediated by glutamate. SMAD3 phosphorylation promotes its ligand-dependent ubiquitination and subsequent proteasome degradation, thus inhibiting SMAD3-mediated TGF-beta responses. Hyperphosphorylation of the serine-repeat motif of COL4A3BP/CERT leads to its inactivation by dissociation from the Golgi complex, thus down-regulating ER-to-Golgi transport of ceramide and sphingomyelin synthesis. Triggers PER1 proteasomal degradation probably through phosphorylation. Serine/threonine-protein kinase.
EC number: EC 2.7.11.1
Class: Kinase
Synonyms: Casein kinase I isoform gamma-2; CKI-gamma 2; CK1G2
Gene: CSNK1G2
Target: Casein kinase I gamma-2 (CSNK1G2)
